Organism: Homo sapiens
Source: ChEA3, ARCHS4 co-expression library
Content: the 300 genes whose expression follows the factor's most closely across public RNA-seq samples

Co-expressed genes (300):
GATA4, RHOBTB3, PRAMEF18, CYP26A1, PRAMEF19, P3H2, PKP2, DNAJC15, BMP2, SLCO2A1, CER1, LAPTM4B, FOXR1, EPCAM, CCKBR, PRAMEF22, KHDC1L, DPRX, TPRX1, LRIG3, GSC, HAS2, IHH, FGF17, TPRX2,
HNF4A, ARL4D, DHCR24, MMP15, ZSCAN5B, PRAMEF15, TBX20, GATA5, GNA11, KLF5, SMAD6, MYOCD, FZD5, SMARCA1, TMEM92, DUXA, PRAMEF6, CLDN7, ACE2, TRIM75, PRSS8, NUDT4, LGR4, MYBPC3, SLC39A5,
SLC5A9, CDHR5, KHDC1P1, HHLA2, SLC6A19, EPS8L3, NECTIN2, BECN2, PRAMEF5, PTGR1, ZNF735, MISP, DPEP1, PRR15L, PLEKHA7, FAM151A, SOX17, SLC5A1, ARGFX, MYO1A, BAMBI, FERMT2, MEP1A, HEPH, LAMB1,
ARHGEF16, SPINT1, ARHGAP42, PRAMEF9, PRAP1, USH1C, GUCY2C, DLC1, CDX1, TRIM60, CDC42EP1, HNRNPCL3, ROR2, NPPB, CRB3, BRDT, LRRN4, C1DP2, AMN, ENPEP, MOGAT2, DSG2, MUC13, TSPAN8, PLSCR2,
VIL1, BAIAP2L2, ZNF723, B4GALNT3, SH3D19, CGN, BAIAP2L1, CDHR2, ATP8B1, NKX2-5, MIXL1, DPPA3P2, EXT1, ELF3, CGNL1, MYO1D, CLCA1, PLS1, TCEAL9, ZNF280A, PRAMEF20, IL6ST, INHA, LGALS4, DPPA3,
CLRN3, RAB25, POPDC2, PPIC, FBLIM1, ITLN2, FZD7, CCNE1, AGL, BMPER, PHGR1, SLC2A3, LSR, PRAMEF4, CDH11, CDX2, PTPN21, MAGEB17, RAB17, XPNPEP2, PDLIM1, BTNL3, TMEM54, PLN, SERINC5,
PDCL3, PRAMEF27, HSPB7, CDH17, MYH6, PRAMEF25, TNNT2, TSPAN12, ALDOB, NODAL, PITX2, GPC6, IL22RA1, NEBL, GUCA2A, TMIGD1, ALPG, ZNF703, SI, ISX, TNNI3, FAM3B, CDKN2B, MYL7, SLC10A2,
PVR, PRDX4, NR5A2, MYO1B, SOX15, FHL2, CTNND1, ALPK2, HEG1, DCPH1, PLCB3, DUXB, F2RL1, TM6SF2, RRBP1, TEAD3, MTTP, CDC42EP5, COL5A2, EPS8L2, TBX3, CPO, GNG12, ADGRG7, LEFTY1,
EOMES, MGAT4B, MYH14, COL18A1, SERPINH1, TECRL, ANPEP, FUT3, HNF4G, WWC2, PRAMEF17, BCAR1, SHB, LAMA1, TJP1, MEP1B, TAX1BP3, ANXA4, SLC39A14, PDLIM5, RHOC, LIFR, SELENOP, CLDN3, PRAMEF11,
NPY6RP, GPA33, CREB3L3, MYOZ2, A4GALT, IDH1, REEP6, CES2, COL4A2, MUC17, JCAD, FHOD3, DACT2, DPP4, LAMB2, CALCR, ITGAV, APOBEC1, TAGLN, NR2F6, ATP1A1, SDCBP2, SCN5A, GSTA1, LAPTM4A,
KLF17, ACOX3, MYO5B, YPEL2, RDX, ENTPD8, SCARB1, MYL9, APLNR, BPNT2, KRT20, B4GALT4, PHLDB2, DNMT3L, HAPLN1, ACE, GPX2, BIK, GBA3, PAPSS2, PRAMEF26, MRO, HNF1B, SPINK1, CYP11A1,
TMEM141, RBP2, FOXA3, EPHA2, PLS3, LEFTY2, DAG1, KRT18, HIGD1A, PCDH10, NHERF4, COL5A1, CBLC, DEFA6, GUCA2B, FABP2, AKR7A3, FRAS1, BMP4, ARSL, PTPRH, MSX2, TRABD2B, ADCY6, CLDN23

Transcription factor: GATA6 (GATA binding protein 6)
